mammary gland lobule development
Macaca mulatta, Gene Ontology annotations

The progression of the mammary gland lobule over time, from its formation to the mature structure. A mammary gland lobule is a small rounded projection of the mammary gland.

Identifier: GO:0061377
Parent terms: is a animal gross anatomical part developmental process; part of mammary gland development
Child terms with annotated genes: mammary gland alveolus development (3)
Aspect: biological process
Evidence codes: IEA electronic annotation

Genes annotated directly (1):
- FOXB1 (forkhead box B1): involved in, IEA

Further genes annotated to more specific terms (2):
ERBB4, ID2
